Organism: Homo sapiens
Source: CellMarker 2.0
Tissue: Undefined
Condition: Acute Myeloid Leukemia

Marker genes (11):
- ALDH: review (PMID 21125672)
- CD19 (CD19 molecule): review (PMID 27866420)
- CD34 (CD34 molecule): company (PMID ); review (PMID 19016515, 21075331, 21125672, 27866420)
- CD38 (CD38 molecule): company (PMID ); review (PMID 19016515, 21075331, 21125672, 27866420)
- CD44 (CD44 molecule (IN blood group)): company (PMID )
- HAVCR2 (hepatitis A virus cellular receptor 2): company (PMID )
- HLA-DR: review (PMID 19016515)
- IL3RA (interleukin 3 receptor subunit alpha): reported as CD123; company (PMID ); review (PMID 19016515)
- KIT (KIT proto-oncogene, receptor tyrosine kinase): reported as CD117; review (PMID 19016515)
- TFRC (transferrin receptor): reported as CD71; review (PMID 19016515)
- THY1 (Thy-1 cell surface antigen): reported as CD90; review (PMID 19016515, 27866420)

Cell type: Cancer stem cell, Undefined, Acute Myeloid Leukemia
Papers: Stem cell markers: insights from membrane proteomics?. Proteomics 2008 (PMID 19016515) | Stem cells in normal development and cancer. Progress in molecular biology and translational science 2010 (PMID 21075331) | Cancer stem cells: problems for therapy?. The Journal of pathology 2010 (PMID 21125672) | Cancer stem cell-targeted therapeutics and delivery strategies. Expert opinion on drug delivery 2016 (PMID 27866420)
